Organism: Schizosaccharomyces pombe
Source: PomBase single-locus phenotype annotations

Genes whose perturbation gives this phenotype (1):
- klf1 (DNA-binding transcription factor, zf-fungal binuclear cluster type Klf1): klf1delta (deletion, microscopy) PMID:24167631

Phenotype: delaminated cell wall during G0
A physical cellular phenotype in which the fungal-type cell wall is delaminated, i.e. one or more of its layers peels off, when the cell is in G0 phase.
Identifier: FYPO:0002961
Synonyms: delaminate cell wall during G0; delaminated cell wall during cell quiescence; delaminated cell wall during quiescence
Parent terms: is a delaminated cell wall
